Organism: Homo sapiens
Source: Enrichr library Azimuth 2023
Set type: marker genes of a cell type
Resource: https://azimuth.hubmapconsortium.org/

Genes (9):
CD8A CD8B GNLY GZMB KLRC2 TRAC TRGC2 TYROBP ZNF683

Gene list: PBMC-L3-CD8+ Effector Memory T 5
